# serine-type carboxypeptidase activity

Organism: Saccharomyces cerevisiae S288C
Source: Gene Ontology annotations
Aspect: molecular function
Evidence codes: IBA biological aspect of ancestor; IDA direct assay; IEA electronic annotation; IGI genetic interaction; IMP mutant phenotype

Catalysis of the hydrolysis of a single C-terminal amino acid residue from the C-terminus of a polypeptide chain by a catalytic mechanism that involves a catalytic triad consisting of a serine nucleophile that is activated by a proton relay involving an acidic residue (e.g. aspartate or glutamate) and a basic residue (usually histidine).

Genes annotated directly (3):
- ATG42 (carboxypeptidase C): enables, IGI with PRC1 (part of cellular response to nitrogen starvation; occurs in vacuolar lumen; has input PRB1) PMID:29514932; IGI with PRC1 (part of cellular response to nitrogen starvation; occurs in vacuolar lumen; has input APE1) PMID:29514932; IEA; IBA
- PRC1 (carboxypeptidase C PRC1): enables, IGI with ATG42 (part of cellular response to nitrogen starvation; occurs in vacuolar lumen; has input PRB1) PMID:29514932; IGI with ATG42 (part of cellular response to nitrogen starvation; occurs in vacuolar lumen; has input APE1) PMID:29514932; IMP (part of cellular response to nitrogen starvation; occurs in vacuolar lumen) PMID:29514932; IDA PMID:8679540; 3 more
- KEX1 (serine-type carboxypeptidase): enables, IDA PMID:2668738; IEA; IBA

Identifier: GO:0004185
Synonyms: serine carboxypeptidase activity
Parent terms: is a carboxypeptidase activity; is a serine-type exopeptidase activity
